Gene list: Tarsal-carpal coalition syndrome ORPHA:1412
Species: Homo sapiens
Database: Enrichr library Orphanet Augmented 2021
Set type: genes associated with a disease
Resource: http://www.orphadata.org/

Genes (101):
TRBV2, TRAV22, KRT72, TRBV15, AKR1D1P1, RBMS1, THAP11, CCDC102A, CDKN2D, S1PR5, IL7R, TRBV13, RAB34, PRMT2, TIMM22, TRBV28, TRAV24, PSMB11, TRBV19, LIX1L, ITGA5, SNPH, CPA5, TRAV14DV4, TRAV34,
PRR5L, MSN, AKR1B1, PPM1F, TRAV3, RFLNB, ACTN1, TRAV25, TRDV1, VIM, TRAV10, MYBL1, AK5, CEP19, ARL4C, OCM, GIMAP3P, TRAV36DV7, EMP3, CHMP7, TRAV21, PPP1R18, NTNG2, CATSPER1, AP1M1,
TRAV6, CDC42EP3, RPL4P1, TRAV18, TRAV19, TRAV20, MSX2P1, TRAV35, WNT7A, NOG, PRDM8, TRBV30, TRAV16, UXS1, CCND3, RASA3, TRAV27, CNPY4, TRAV4, TRBV1, CCR12P, TRAV2, TRDV2, CCDC85B, GNG11,
CMTM3, TRBV9, NOSIP, RGS19, TRABD2A, TRBV27, TRAV5, TRAV29DV5, AMIGO2, TBXA2R, COTL1, TRAV17, MCUB, LEPROTL1, IKBIP, TMIGD2, TRAV23DV6, CLMB, UBASH3B, APBA2, TSPAN2, FHL3, TRAV41, TRBV14, TRAV39,
TRBV18
